46,XY complete gonadal dysgenesis
Rattus norvegicus, Rat Genome Database disease ontology annotations

A gonadal dysgenesis that is characterized by a normal 46,XY karyotype along with a progressive loss of germ cells on the developing gonads of an embryo.

Identifier: DOID:14448
Synonyms: 46,XY DSD/46,XY CGD; 46 XY gonadal dysgenesis; 46, XY Gonadal Sex Reversal; 46,XY sex reversal; Pure Gonadal Dysgenesis 46,XY; Swyer Syndrome
Parent terms: is a gonadal dysgenesis; is a 46, XY Disorders of Sex Development
Child terms with annotated genes: congenital adrenal insufficiency (1); 46,XY gonadal dysgenesis with minifascicular neuropathy (1); 46,XY sex reversal 11 (1); 46,XY sex reversal 6 (1); 46,XY sex reversal 9 (1); 46,XY sex reversal 4 (1); 46,XY sex reversal 3 (3); 46,XY sex reversal 8 (1); 46,XY sex reversal 7 (1); 46,XY sex reversal 10 (1); 46,XY sex reversal 5 (1); 46,XY sex reversal 2 (1); 46,XY sex reversal 1 (1); gonadoblastoma (2); Myoectodermal Gonadal Dysgenesis Syndrome (2); Meacham Winn Culler Syndrome (1); Anorchia (1)
Evidence codes: ISO sequence orthology; ISS sequence or structural similarity

Genes annotated directly (7):
- Cbx2 (chromobox 2): ISO from ClinVar PMID:25741868
- Chd7 (chromodomain helicase DNA binding protein 7): ISO from ClinVar PMID:25741868
- Dhh (desert hedgehog signaling molecule): ISS from MouseDO | susceptibility, ISO PMID:11017805
- Dmrt1 (doublesex and mab-3 related transcription factor 1): ISO from ClinVar PMID:25741868
- Dmrt2 (doublesex and mab-3 related transcription factor 2): ISO from ClinVar PMID:25741868
- Nr5a1 (nuclear receptor subfamily 5, group A, member 1): ISO from CTD PMID:10369247
- Sry (sex determining region Y): ISO PMID:2247151; ISO from CTD PMID:27576690; ISO PMID:8257986

Further genes annotated to more specific terms (13):
Akr1c2, Cyp11a1, Dhx37, Gata4, Map3k1, Nr0b1, Ppp2r3c, Scn2a, Slc35a2, Sox9, Stat1, Wt1, Zfpm2
